Organism: Homo sapiens
Source: Gene Ontology annotations
Aspect: molecular function
Evidence codes: IEA electronic annotation

Genes annotated directly (1):
- ACSM3 (acyl-CoA synthetase medium chain family member 3): enables, IEA

GO term: propionate CoA-transferase activity
Catalysis of the reaction: acetyl-CoA + propanoate = acetate + propanoyl-CoA.
Identifier: GO:0018729
Parent terms: is a CoA-transferase activity
